inclusion body myositis
Homo sapiens, Rat Genome Database disease ontology annotations

A myositis that is characterized by late onset of skeletal muscle inflammation, weakness, and atrophy with cytoplasmic granules and vacuoles in the muscle.

Identifier: DOID:3429
Synonyms: Hereditary Inclusion Body Myopathy; HIBM; IBM; inclusion body myositides; sporadic inclusion body myopathy; sporadic inclusion body myositis
Parent terms: is a myositis
Child terms with annotated genes: inclusion body myopathy with Paget disease of bone and frontotemporal dementia (6); GNE myopathy (3); congenital myopathy 6 (2)
Evidence codes: EXP inferred from experiment; IAGP association of genotype and phenotype; IDA direct assay; IEP expression pattern; IGI genetic interaction

Genes annotated directly (13):
- CCR2 (C-C motif chemokine receptor 2): IEP PMID:15772970
- CD36 (CD36 molecule (CD36 blood group)): IEP PMID:17572512
- CD99L2 (CD99 molecule like 2): IAGP from ClinVar PMID:25741868
- CLU (clusterin): IDA PMID:15912881
- CSNK1A1 (casein kinase 1 alpha 1): IEP PMID:18191026
- DAG1 (dystroglycan 1): IGI PMID:14972325
- FAS (Fas cell surface death receptor): IEP PMID:9450780
- GNE (glucosamine (UDP-N-acetyl)-2-epimerase/N-acetylmannosamine kinase): EXP from CTD PMID:17261181; IAGP from ClinVar PMID:25741868
- MYH2 (myosin heavy chain 2): IAGP PMID:11114175
- SOD2 (superoxide dismutase 2): IDA PMID:11837748
- TARDBP (TAR DNA binding protein): IAGP from ClinVar PMID:25741868
- TUBG1 (tubulin gamma 1): IDA PMID:15912881
- VCP (valosin containing protein): IAGP PMID:15034582

Further genes annotated to more specific terms (8):
- ANXA11 (annexin A11)
- DSC2 (desmocollin 2)
- EGF (epidermal growth factor)
- HNRNPA1 (heterogeneous nuclear ribonucleoprotein A1)
- HNRNPA2B1 (heterogeneous nuclear ribonucleoprotein A2/B1)
- MYHAS (myosin heavy chain gene cluster antisense RNA)
- SQSTM1 (sequestosome 1)
- TNF (tumor necrosis factor)
